Organism: Homo sapiens
Source: miEAA, miRPathDB GO Biological process mature

microRNAs (3):
hsa-miR-9-3p hsa-miR-9-5p hsa-miR-138-5p

microRNA set: epithelial cell fate commitment
